GO term: nucleoside phosphate metabolic process
Species: Homo sapiens
Database: Gene Ontology annotations
Description: The chemical reactions and pathways involving any phosphorylated nucleoside.
Identifier: GO:0006753
Synonyms: nucleoside phosphate metabolism
Parent terms: is a organophosphate metabolic process; is a nucleobase-containing small molecule metabolic process
Child terms with annotated genes: acyl-CoA metabolic process (91); nucleotide metabolic process (401); nucleoside monophosphate metabolic process (76); nucleoside diphosphate metabolic process (75); purine nucleoside triphosphate metabolic process (178); pyrimidine nucleoside triphosphate metabolic process (26); nucleotide-sugar metabolic process (42); coenzyme A metabolic process (18); nucleoside bisphosphate metabolic process (16); nucleoside phosphate catabolic process (126); nucleoside phosphate biosynthetic process (284)
Aspect: biological process
Further genes annotated only to more specific terms: 541
Evidence codes: IBA biological aspect of ancestor

Genes annotated directly (2):
- NUDT5 (nudix hydrolase 5): involved in, IBA
- NUDT14 (nudix hydrolase 14): involved in, IBA
